mmu-miR-126b-5p
Mus musculus, DIANA-TarBase v9

Targets supported by HITS-CLIP (2):
Commd1b, Nfe2l1
